# Classic pantothenate kinase-associated neurodegeneration ORPHA:216866

Organism: Homo sapiens
Source: Enrichr library Orphanet Augmented 2021
Set type: genes associated with a disease
Resource: http://www.orphadata.org/

Genes (101):
- ACAP2 (ArfGAP with coiled-coil, ankyrin repeat and PH domains 2)
- ADGRE2 (adhesion G protein-coupled receptor E2)
- AKAP10 (A-kinase anchoring protein 10)
- ANKRD13A (ankyrin repeat domain 13A)
- ANKRD44 (ankyrin repeat domain 44)
- APOBEC3A (apolipoprotein B mRNA editing enzyme catalytic subunit 3A)
- ATP6V0A2 (ATPase H+ transporting V0 subunit a2)
- BACH1 (BTB domain and CNC homolog 1)
- BAZ1A (bromodomain adjacent to zinc finger domain 1A)
- BEND2 (BEN domain containing 2)
- C3orf62 (chromosome 3 open reading frame 62)
- CARD8 (caspase recruitment domain family member 8)
- CD226 (CD226 molecule)
- CEP135 (centrosomal protein 135)
- CEP19 (centrosomal protein 19)
- CNEP1R1 (CTD nuclear envelope phosphatase 1 regulatory subunit 1)
- CNR2 (cannabinoid receptor 2)
- CNTRL (centriolin)
- COP1 (COP1 E3 ubiquitin ligase)
- CRLF3 (cytokine receptor like factor 3)
- CWF19L1 (CWF19 like cell cycle control factor 1)
- CXorf38 (chromosome X open reading frame 38)
- CYB5R4 (cytochrome b5 reductase 4)
- CYRIB (CYFIP related Rac1 interactor B)
- DCLRE1C (DNA cross-link repair 1C)
- DCP2 (decapping mRNA 2)
- DHX8 (DEAH-box helicase 8)
- FBXO7 (F-box protein 7)
- GFI1B (growth factor independent 1B transcriptional repressor)
- GMEB1 (glucocorticoid modulatory element binding protein 1)
- GPCPD1 (glycerophosphocholine phosphodiesterase 1)
- HELB (DNA helicase B)
- IL12RB1 (interleukin 12 receptor subunit beta 1)
- IL17RA (interleukin 17 receptor A)
- INTS6 (integrator complex subunit 6)
- KDM5A (lysine demethylase 5A)
- KIN (Kin17 DNA and RNA binding protein)
- LILRA2 (leukocyte immunoglobulin like receptor A2)
- LINS1 (lines homolog 1)
- LRRC37B (leucine rich repeat containing 37B)
- MARK3 (microtubule affinity regulating kinase 3)
- MED17 (mediator complex subunit 17)
- MEFV (MEFV innate immunity regulator, pyrin)
- MIER1 (MIER1 transcriptional regulator)
- MITD1 (microtubule interacting and trafficking domain containing 1)
- MORC3 (MORC family CW-type zinc finger 3)
- MX2 (MX dynamin like GTPase 2)
- NABP1 (nucleic acid binding protein 1)
- NIBAN3 (niban apoptosis regulator 3)
- NIN (ninein)
- NLRP12 (NLR family pyrin domain containing 12)
- NPAT (nuclear protein, coactivator of histone transcription)
- NUP50 (nucleoporin 50)
- OTULIN (OTU deubiquitinase with linear linkage specificity)
- PANK2 (pantothenate kinase 2)
- PAPOLG (poly(A) polymerase gamma)
- PATL2 (PAT1 homolog 2)
- PTPN2 (protein tyrosine phosphatase non-receptor type 2)
- RHD (Rh blood group D antigen)
- RILPL2 (Rab interacting lysosomal protein like 2)
- RMC1 (regulator of MON1-CCZ1)
- RNASEH2B (ribonuclease H2 subunit B)
- RNF24 (ring finger protein 24)
- RRN3P3 (RRN3 pseudogene 3)
- RSBN1L (round spermatid basic protein 1 like)
- RUFY1 (RUN and FYVE domain containing 1)
- SCIMP (SLP adaptor and CSK interacting membrane protein)
- SCLT1 (sodium channel and clathrin linker 1)
- SETX (senataxin)
- SLA2 (Src like adaptor 2)
- SLC26A8 (solute carrier family 26 member 8)
- SLC71A3P (solute carrier family 71 member 3, pseudogene)
- SLFN12L (schlafen family member 12 like)
- SMCHD1 (structural maintenance of chromosomes flexible hinge domain containing 1)
- SNX29P2 (sorting nexin 29 pseudogene 2)
- SPATA1 (spermatogenesis associated 1)
- SSH2 (slingshot protein phosphatase 2)
- STK10 (serine/threonine kinase 10)
- STK17A (serine/threonine kinase 17a)
- STK4 (serine/threonine kinase 4)
- TAF8 (TATA-box binding protein associated factor 8)
- TRMT10B (tRNA methyltransferase 10B)
- TUBB1 (tubulin beta 1 class VI)
- TUT7 (terminal uridylyl transferase 7)
- UBOX5 (U-box domain containing 5)
- UBR2 (ubiquitin protein ligase E3 component n-recognin 2)
- UIMC1 (ubiquitin interaction motif containing 1)
- USP15 (ubiquitin specific peptidase 15)
- VCPIP1 (valosin containing protein interacting protein 1)
- VTI1A (vesicle transport through interaction with t-SNAREs 1A)
- ZBP1 (Z-DNA binding protein 1)
- ZNF101 (zinc finger protein 101)
- ZNF200 (zinc finger protein 200)
- ZNF225 (zinc finger protein 225)
- ZNF230 (zinc finger protein 230)
- ZNF267 (zinc finger protein 267)
- ZNF394 (zinc finger protein 394)
- ZNF430 (zinc finger protein 430)
- ZNF557 (zinc finger protein 557)
- ZNF674 (zinc finger protein 674)
- ZNF780A (zinc finger protein 780A)
